# STK11IP

Organism: Homo sapiens
Source: miEAA, miRTarBase mature

microRNAs (26):
- hsa-miR-20b-5p
- hsa-miR-106a-5p
- hsa-miR-3148
- hsa-miR-106b-5p
- hsa-miR-548az-5p
- hsa-miR-539-5p
- hsa-miR-4324
- hsa-miR-23b-3p
- hsa-miR-5193
- hsa-miR-6749-3p
- hsa-miR-660-3p
- hsa-miR-519a-3p
- hsa-miR-17-5p
- hsa-miR-4691-5p
- hsa-miR-519c-3p
- hsa-miR-20a-5p
- hsa-miR-1286
- hsa-miR-6792-3p
- hsa-miR-519d-3p
- hsa-miR-526b-3p
- hsa-miR-4251
- hsa-miR-873-5p
- hsa-miR-519b-3p
- hsa-miR-548t-5p
- hsa-miR-93-5p
- hsa-miR-4722-5p
